# tRNA (m7G46) methyltransferase complex

Organism: Homo sapiens
Source: Gene Ontology annotations
Aspect: cellular component
Evidence codes: IDA direct assay; IEA electronic annotation; IPI physical interaction

A protein complex involved in the catalysis of the formation of the modified nucleotide 7-methylguanine (at position 46 in certain tRNAs, such as tRNA(phe) and tRNA(met). In yeast, it is a heterotetramer of two subunits, Trm8 (catalytic) and Trm82 (WD repeat).

Genes annotated directly (2):
- METTL1 (methyltransferase 1, tRNA methylguanosine): part of, IDA PMID:36599982; IDA PMID:36599985; IPI PMID:36599985; IEA
- WDR4 (WDR4 tRNA N7-guanosine methyltransferase non-catalytic subunit): part of, IDA PMID:36599982; IDA PMID:36599985; IPI PMID:36599985

Identifier: GO:0106143
Synonyms: Trm8-Trm82 complex; tRNA (m7G46) methyltransferase; tRNA m7G methylation complex
Parent terms: is a tRNA methyltransferase complex
